Organism: Bos taurus
Source: Gene Ontology annotations
Aspect: molecular function
Evidence codes: IEA electronic annotation; ISS sequence or structural similarity

Genes annotated directly (1):
- MTRR (5-methyltetrahydrofolate-homocysteine methyltransferase reductase): enables, IEA; ISS

Further genes annotated to more specific terms (3):
STEAP3 STEAP4 MMACHC

GO term: oxidoreductase activity, acting on metal ions, NAD or NADP as acceptor
Catalysis of an oxidation-reduction in which the metal ion is reduced and NAD+ or NADP+ acts as an electron acceptor.
Identifier: GO:0016723
Parent terms: is a oxidoreductase activity, acting on metal ions
Child terms with annotated genes: cupric reductase (NADH) activity (2); [methionine synthase] reductase (NADPH) activity (1); cyanocobalamin reductase (cyanide-eliminating) (NADP+) activity (1); ferric iron reductase activity (2)
